Organism: Homo sapiens
Source: Harmonizome dataset HMDB Metabolites of Enzymes
Set type: metabolite
Association: protein-metabolite associations by manual literature curation
Measurement: association by literature curation

Genes (34):
- APOA1 (apolipoprotein A1)
- APOA4 (apolipoprotein A4)
- APOA5 (apolipoprotein A5)
- APOB (apolipoprotein B)
- APOC3 (apolipoprotein C3)
- APOE (apolipoprotein E)
- CD36 (CD36 molecule (CD36 blood group))
- CEL (carboxyl ester lipase)
- CES1 (carboxylesterase 1)
- CETP (cholesteryl ester transfer protein)
- CPT1A (carnitine palmitoyltransferase 1A)
- CPT1B (carnitine palmitoyltransferase 1B)
- CPT2 (carnitine palmitoyltransferase 2)
- DGAT1 (diacylglycerol O-acyltransferase 1)
- DGAT2 (diacylglycerol O-acyltransferase 2)
- LIPA (lipase A, lysosomal acid type)
- LIPC (lipase C, hepatic type)
- LIPE (lipase E, hormone sensitive type)
- LIPF (lipase F, gastric type)
- LIPG (lipase G, endothelial type)
- LPL (lipoprotein lipase)
- MGLL (monoglyceride lipase)
- MOGAT1 (monoacylglycerol O-acyltransferase 1)
- MOGAT2 (monoacylglycerol O-acyltransferase 2)
- MOGAT3 (monoacylglycerol O-acyltransferase 3)
- MTTP (microsomal triglyceride transfer protein)
- P4HB (prolyl 4-hydroxylase subunit beta)
- PLB1 (phospholipase B1)
- PNLIP (pancreatic lipase)
- PNLIPRP1 (pancreatic lipase related protein 1)
- PNLIPRP2 (pancreatic lipase related protein 2 (gene/pseudogene))
- PNPLA3 (patatin like domain 3, 1-acylglycerol-3-phosphate O-acyltransferase)
- PNPLA4 (patatin like domain 4, phospholipase and triacylglycerol lipase)
- SLC27A1 (solute carrier family 27 member 1)

Set: TG(20:3(5Z,8Z,11Z)/20:3n6/o-18:0)
Link: http://www.hmdb.ca/metabolites/HMDB51210
